condensed nuclear chromosome
Canis lupus familiaris, Gene Ontology annotations

A highly compacted molecule of DNA and associated proteins resulting in a cytologically distinct nuclear chromosome.

Identifier: GO:0000794
Parent terms: is a nuclear chromosome; is a condensed chromosome
Child terms with annotated genes: chiasma (1); recombination nodule (1); checkpoint clamp complex (4); synaptonemal structure (33)
Aspect: cellular component
Evidence codes: IBA biological aspect of ancestor; IEA electronic annotation; ISS sequence or structural similarity

Genes annotated directly (1):
- RAD51 (RAD51 recombinase): is active in, IBA | located in, ISS; IEA

Genes annotated directly: located in, IEA (22):
A0A8I3N126, CDX2, CHMP1A, DNMT3L, H2AX, HORMAD1, KIFAP3, LRPPRC, MLH1, NEK2, NIFK, RAD21, RAD21L1, REC8, RRS1, SMC1B, SMC2, SUN2, TEX11, TOPBP1, TTN, TUBG1

Genes annotated directly: is active in, IBA | located in, IEA (5):
- PSMC3IP (PSMC3 interacting protein)
- RAD50 (RAD50 double strand break repair protein)
- BRCA1 (BRCA1 DNA repair associated)
- IHO1 (interactor of HORMAD1 1)
- DMC1 (DNA meiotic recombinase 1)

Further genes annotated to more specific terms (28):
BLM, C14orf39, CCNB1IP1, FKBP6, HORMAD2, HSPA2, HUS1, KASH5, LOC102152531, LOC119877459, LOC119878901, MEI4, PLK1, RAD1, RAD9A, RNF212, RNF212B, SMC3, SYCE1, SYCE1L, SYCE2, SYCE3, SYCP1, SYCP2, SYCP2L,
SYN1, TEX12, WAPL
